osteomalacia
Rattus norvegicus, Rat Genome Database, Mammalian Phenotype annotations

gradual softening and bending of the bones due to failure of osteoid tissue to calcify as a result of vitamin D deficiency or renal tubular dysfunction

Identifier: MP:0009445
Synonyms: adult rickets; late rickets; rachitis tarda
Parent terms: is a abnormal bone mineralization

Genes whose perturbation gives this phenotype (2):
- Cyp27b1 (cytochrome P450, family 27, subfamily b, polypeptide 1): PMID:32231239
- Vdr (vitamin D receptor): PMID:32231239
